# adult mushroom body beta'-lobe

Organism: Drosophila melanogaster
Source: Alliance of Genome Resources curated wild-type expression

Subregion of the adult mushroom body medial lobe (Ito et al., 2014). It is composed of the medial branches of alpha'/beta' Kenyon cells (Ito et al., 2014).

Genes expressed here (7):
- ChAT (Choline acetyltransferase): (adult stage, in situ reporter) PMID:20702697
- DCP2 (Decapping protein 2): (adult stage, in situ reporter) PMID:23300696
- dlg1 (discs large 1): (adult stage, immunohistochemistry) PMID:18501681
- ey (eyeless): (adult stage, in situ reporter) PMID:20702697; (adult stage, in situ reporter) PMID:19646879; 2 more
- fru (fruitless): (adult stage, in situ reporter) PMID:22140564
- Nrg (Neuroglian): (adult stage, immunohistochemistry) PMID:21389050
- trio (trio): (adult stage, immunohistochemistry) PMID:24349558

Further genes annotated to more specific terms (5):
amn, CG17646, DAT, Oamb, ple

Identifier: FBbt:00013694
Synonyms: beta' L; beta'-lobe; beta'-lobe of mushroom body
Parent terms: is a synaptic neuropil subdomain; is a mushroom body neuropil subdivision; part of medial lobe of adult mushroom body
Child terms with annotated genes: mushroom body beta' lobe layer (3); mushroom body beta' lobe slice (4)
